Organism: Homo sapiens
Source: ChEA3 tissue library, breast
Content: genes co-expressed with the factor in samples of this tissue

Co-expressed genes (300):
ORC5, RINT1, GPR19, ZRANB3, DLD, ZBTB11, PUS7, ZNF277, ZNF280C, RPE, COQ3, SRBD1, NUP35, DCDC2C, DNAJC2, ALG5, ZC3H14, TASP1, ZNF624, STYX, METTL6, ZNF627, AP4E1, LCORL, GEN1,
CCDC138, PMPCB, ZNG1B, DPY30, G2E3, EIF4E, RUMY1, NAPEPLD, PSMC2, UMPS, DCAF13, LLPH, GTF2H2C_2, DDX18, WDR5B, RANBP17, DBF4, CEP15, OR5D15P, USP15, CBLL1, MTPAP, RP11-1152B5.1, FASTKD2, TAMM41,
TADA1, BCAS2, DTD2, GTF2E1, ATF1, NDUFS1, DELEC1, RMP64, KRABD5, TMEM60, DCAF4, SEM1, METTL18, NANP, ZBED8L, RAD51C, FANCM, C2orf76, MED28P3, PMS1, POLR2B, ZNF695, PMS2P1, TRMT10A, TATDN1,
VTA1, SNX5, GNAI3, SLC22A14, SPTY2D1, ZNF616, RXYLT1, STXBP3, ZNF761, MRPL30, MMADHC, ASNSD1, ANAPC1, SLC25A40, SMIM30, STRN3, KRIT1, ZHX1, MRPL50, NCBP1, THOC7, TMEM209, NBN, RMDN1, CIAO2A,
QTRT2, PSMA4, HEMK2, ZNF480, SHLD3, RP11-109N23.6, SOCS4, RP11-222O23.1, ATAD2B, OOEP, MRPS18C, RBM45, NSMCE2, USP37, GSTCD, POP4, RAD54B, METTL14, GJB7, ERCC3, R3HCC1L, KIN, LIN54, SPATA31A6, RPAP3,
C8orf76, POLR3F, SLC25A13, GTPBP10, EAPP, NAPG, TMEM126B, SCFD1, SLC30A6, ZNF782, LYSET, CNGB3, GINS1, POLR2K, NRAS, ANKIB1, ZBTB6, SIKE1, CPSF2, LINS1, MCM9, TBC1D31, RLIG1, ASF1A, HENMT1,
PAPOLG, ASCC1, HACL1, EXOC8, CTD-2651C21.3, UNC93B4, FAM185A, PAPOLA, ZNF254, MTBP, USP46, OTUD6B, GPHRB, POLR1B, PANK1, MPHOSPH9, WDR89, STARD7, SRFBP1, PFDN4, GSKIP, MOCS3, PIGF, LSM8, ACTR6,
THAP6, VRK1, TMEM168, RPL35AP30, OR5K4, CENPBD1P, PARPBP, THUMPD2, CT45A10, MTMR7, DDX43, CSNK1G1, MAP2K6, BTF3P15, HTR2C, SUV39H2, ZNF564, NOC2LP1, WDR43, AKAP17BP, RP11-723O4.6, TUBD1, RPS3AP49, ALG1L1P, DCLRE1B,
HIKESHI, RP11-795H16.2, ZNF771, UTP15, AP4B1, SSBP1, GEMIN2, SEH1L, RAD9B, DNAJB14, ANKRD18EP, CCDC121, PLEKHA1, AC011290.5, WDR20, RP11-265D19.8, CNDP1, TRNT1, PEX13, TTF2, CFAP418, NDUFAF5, ZNF14, RABIF, HAT1,
TEX10, RP11-479F13.1, TMEM184C, SPESP1, SKIC8, MAIP1, NCOR1P1, RPL7P52, DEFB108C, UFM1, RP11-423H2.1, POLQ, WDR12, ZNF525, RP11-505K1.1, CTD-2026D20.3, PRELID3B, ZNF572, GOLGA8UP, RP3-382I10.3, RP11-524L6.2, ZCCHC10, RNGTT, PEX1, RPL26L1,
RP11-267D19.2, KCNB2, THUMPD3, AUNIP, RP11-674E16.1, GMCL2, VDAC1P4, RP11-74D3.2, ZNF484, INSL3, LYRM2, PHB1P20, PRORP, AC093698.1, PSMA3, NAA25, MTIF2, DEMA1, RARS2, RPL23AP52, METTL2A, MRPS33, CEP295, TEKT5, FTCDNL1,
ATR, GOLGA8F, RRP15, AC013268.3, ALG10, ARMCX5, FASTKD1, DCTN5, SPAST, PPAT, NOL11, TRGC1, KLF8P1, MTRF1, XPO4, COG5, EIF2A, RP11-61D1.3, SEPTIN14P19, ZNF138, HSPA8P13, EXOSC8, FASTKD3, SAMTOR, EED

Transcription factor: MTERF1 (mitochondrial transcription termination factor 1)
